# cd83

Organism: Homo sapiens
Source: Harmonizome dataset GeneRIF Biological Term Annotations
Set type: biological term
Association: gene-biological term associations from literature-supported statements describing functions of genes
Measurement: association by literature curation

CD83 molecule. The protein encoded by this gene is a single-pass type I membrane protein and member of the immunoglobulin superfamily of receptors. The encoded protein may be involved in the regulation of antigen presentation. A soluble form of this protein can bind to dendritic cells and inhibit their maturation. Three transcript variants encoding different isoforms have been found for this gene. [provided by RefSeq, Oct 2011] (NCBI Entrez Gene Database, 9308)

Genes (31):
IDO1, CCR7, ELAVL1, HLA-DRA, TLR8, CD200R1, CD40, CD1A, CSNK2A2, CD200, LAMP3, IL6, CSF2, TNFSF13, CXCL8, RNF128, IL3RA, TLR7, CD83, XPO1, TNF, MMP9, ANP32B, ITGAX, NFKB1,
CD80, CD86, HLA-DRB1, CCL19, CCL21, IL4
